Beare-Stevenson cutis gyrata syndrome
Xenopus laevis, Alliance of Genome Resources disease annotations

A syndrome that is characterized by cutis gyrata, acanthosis nigricans and craniosynostosis, has material basis in heterozygous mutation in the FGFR2 gene on chromosome 10q26.

Identifier: DOID:0050660
Synonyms: Beare-Stevenson syndrome; BSTVS; cutis gyrata syndrome of Beare and Stevenson; cutis gyrata syndrome of Beare-Stevenson
Parent terms: is a autosomal dominant disease; is a syndrome; is a craniosynostosis; is a scalp dermatosis; is a acanthosis nigricans; is a Skin Abnormalities
Evidence codes: IEA electronic annotation

Associated genes (2):
- fgfr2.L (fibroblast growth factor receptor 2 L homeolog): implicated via orthology, IEA based on FGFR2 (Hsa)
- fgfr2.S (fibroblast growth factor receptor 2 S homeolog): implicated via orthology, IEA based on FGFR2 (Hsa)
